# tetrodotoxin

Organism: Homo sapiens
Source: Harmonizome dataset Guide to Pharmacology Chemical Ligands of Receptors
Set type: ligand (chemical)
Association: receptor-ligand (chemical) associations by expert curation
Measurement: association by literature curation

A quinazoline alkaloid that is a marine toxin isolated from fish such as puffer fish. It has been shown to exhibit potential neutotoxicity due to its ability to block voltage-gated sodium channels. (Chemical Entities of Biological Interest Ontology, CHEBI_9506)

Genes (9):
SCN10A, SCN3A, SCN4A, SCN1A, SCN9A, SCN8A, SCN2A, SCN5A, SCN11A

Link: http://www.guidetopharmacology.org/GRAC/LigandDisplayForward?ligandId=2616
